Organism: Homo sapiens
Source: miEAA, NPInter mature

microRNAs (1):
hsa-miR-10b-3p

microRNA set: RTKN2
